Organism: Homo sapiens
Source: DisGeNET, all sources
Class: Disease or Syndrome

Score 0.1 to 0.3 (13):
KCNJ11, UCP3, PPARGC1A, AGT, CALCA, HLA-DRA, RELB, SLC4A2, UCP1, SLC4A8, MFN2, SIRT3, ADA

Score below 0.1, mostly text-mined (192):
IFNG ALB LOC102723407 CRP GCG RBP4 ADIPOQ BGLAP INS TNFRSF11B TNF ANGPTL8 GCK IGF1 IL6 PCSK9 CAD CETP GAD1 GAD2 GIP GLP1R GPT HNF4A IL18
CXCL10 LGALS3 LPA SERPINE1 PPARG PRL PTH SHBG SLC2A4 IL22 SOST SIRT6 CDKAL1 SLC30A10 FTO SLC30A8 MIR192 MIR375 LINC01672 ABO ACTB AFM AGTR1 AHR AHSG
AMY2A APP AZGP1 BDNF BMP4 BTF3P11 CALCR CAPNS1 CAT CD36 CD40LG CD68 CDKN2A CHI3L1 CP CPD CRHR1 DACH1 DBP DMD DPP4 DSPP EDN1 F3 FANCA
FBN1 NR5A1 MSTN GDF10 FFAR1 HGF HIF1A HRAS HSPA5 IAPP IDE IGF2 IL4 IL15 MAP6 MBL2 MET MGP MMP8 MPO MTNR1B MVD SNU13 NHS NOTCH4
PDK1 PGC SRGN MAPK8 PYY PTPRN2 CCL5 CXCL12 SFRP5 SLC2A1 SLC5A2 SLC18A2 SOAT1 SPP1 SPR SREBF1 HNF1A TCF7L2 TRBV20OR9-2 TGFB1 THBS4 TLR2 TLR4 TPM3 TTN
UCP2 UMOD VEGFA BEST1 VWF XBP1 MANF FGF23 TNFSF11 DLK1 NOG EIF2AK3 GDF15 CLOCK TBC1D4 FST SCGN SLCO1B1 IGF2BP2 YKT6 LILRB1 ADAMTS13 ATF6 CABIN1 PADI4
APPL1 KIFBP SLC17A5 ANGPTL3 MBL3P PNPLA8 MLXIPL PTRH2 TLR9 STAP2 AMBRA1 RETN PNPLA2 HAMP HHIP RTN4R INTS3 MTMR9 DHX40 EHMT1 PNPLA3 SPX IL33 C1QTNF5 SNAP47
PTRH1 NRG4 CILP2 ERFE METRNL MIR10B MIR126 MIR143 MIR152 MIR15A MIR223 MIR27A MIR193B MIR486-1 ZGLP1 OCLN LINC02210-CRHR1

Disease: Prediabetes syndrome
UMLS: C0362046
